Organism: Rattus norvegicus
Source: Gene Ontology annotations
Aspect: biological process
Evidence codes: ISO sequence orthology

Shown not to apply (3):
- Vamp2 (vesicle-associated membrane protein 2): involved in, ISO
- Vamp3 (vesicle-associated membrane protein 3): involved in, ISO
- Snx6 (sorting nexin 6): involved in, ISO

Further genes annotated to more specific terms (4):
Pla2g3 Snx4 Vamp7 Vamp8

GO term: regulation of histamine secretion by mast cell
Any process that modulates the frequency, rate or extent of histamine secretion by mast cell.
Identifier: GO:1903593
Parent terms: is a regulation of hormone secretion; is a regulation of inflammatory response; is a regulation of multicellular organismal process
Regulates: regulates histamine secretion by mast cell
Child terms with annotated genes: positive regulation of histamine secretion by mast cell (4)
